# endothelium

Organism: Homo sapiens
Source: Harmonizome dataset TISSUES Text-mining Tissue Protein Expression Evidence Scores
Set type: tissue
Association: protein-tissue associations from automated text-mining of biomedical literature
Measurement: association by text-mining

An epithelium of mesodermal origin composed of a single layer of thin flattened cells that lines internal body cavities. (BRENDA Tissue and Enzyme Source Ontology, BTO_0000393)

Genes (2713):
NOS3, ICAM1, VCAM1, SELE, VEGFA, VWF, HBA1, HBA2, KNG1, CDH5, SELP, THBD, KDR, EDN1, TNF, FGF2, FLT1, FN1, F8, F3, AKT1, SELL, CD34, PLG, ACE,
PLAT, SOD2, ALB, ESAM, ANGPT1, IL1B, NPR1, GUCY2C, ITGA4, CCL2, SERPINE1, ANGPT2, ATR, CAV1, CXCL8, TGFB1, DECR1, MMP2, COL18A1, VEGFC, OLR1, CAT, MMP9, SERPINC1, ITGAM,
EDNRA, IL6, CD44, FGF1, TFPI, SEBOX, CLDN5, PGF, MCAM, THBS1, CASP3, SELPLG, OCLN, LYVE1, INS, CRP, HIF1A, ITGAL, PROCR, APOE, PTGS2, HMOX1, TIE1, CXCL12, SRC,
MBTPS1, TJP1, PLAU, RAC1, F2R, RAC3, FLT4, TAC1, ENG, IL1A, NRP1, SCARB1, CD36, PDGFB, PROM1, CADM1, SCARB2, MADCAM1, DLL4, ICAM2, ADM, PROX1, PTGIR, MPO, ANXA5,
JUN, CD68, CD4, GJA4, NOX4, PDPN, NPPA, ITGB2, EFNB2, NFKBIA, ADAMTS13, KLF2, PF4, TIMP1, NOS2, DNAH8, TLR4, NOTCH1, ECE1, GLB1, C5AR1, GJA1, MAEA, PPARG, ACVRL1,
PCNA, PXN, CD40LG, EDN3, F2, PLA2G1B, ANG, STAT3, S1PR1, LPL, NPPC, TIMP2, PTGS1, MAPK3, LDLR, MMP1, PROS1, TP53, CYBA, ESR1, FTH1, EPHB4, ITGA2B, CSF2, AQP1,
ESM1, FTL, VCL, AOC3, MTOR, IGF1, FGFR1, CD40, CALCA, ANXA2, TYMP, BAX, F7, ETS1, DNTT, CCN2, HPSE, CCL21, CXCL10, CXCR2, CDC42, CD55, AGER, CSN3, MYLK,
ALPL, ALPG, GJA5, ALPP, CALM1, TNFRSF1A, CALM3, CALM2, PTGIS, SLC2A1, ITGB3, VASP, SDC2, NOS1, MMP14, PCLAF, SIRT1, HSP90AA1, VEGFB, HGF, PDGFRB, PDE5A, GCH1, MAPK14, HMGB1,
SOD3, TBXAS1, GPX1, NT5E, ELANE, TSPO, MET, MAPK8, APOH, CASP8, CYP2J2, EDNRB, PTPN11, LPA, PPARA, CX3CL1, ROBO4, F11R, VASH1, HMGCR, BMPR2, PARP1, EGR1, THY1, P2RY2,
TBXA2R, TF, ST8SIA2, NOTCH4, NES, COX5A, CX3CR1, SERPINF2, REN, GPX4, EGFR, CXCR3, NOX1, GPX5, HECA, CXCL1, CD59, AGTR1, CCL5, F12, CCL3, JAG1, F10, HLA-B, STAB1,
APOA1, APOB, CLEC4M, CTTN, AKR1B1, F2RL1, EGFL7, ITGA5, ITGAV, LEP, PDGFC, JAK2, HSPD1, CD46, GLYCAM1, TXN, EPHA2, ICAM3, LIPG, APLNR, TRPV4, PRTN3, GAPDH, UTS2, ABCB1,
CD58, SDC1, PPBP, ARHGEF12, HSPA4, NRP2, TLR2, FASLG, TRPC1, SMAD2, F5, MMP3, TNFRSF1B, DDAH1, CCL13, DDAH2, GFAP, CTNND1, ANTXR1, GATA2, MME, FUT7, CXCR1, JAM3, GDF2,
ITGA2, DNM1, CCN1, TNC, CALCRL, IL10, EFNA1, SPHK1, EPOR, TAP1, HBEGF, TGFB2, PROC, CXCL9, MSN, ANGPTL4, IL4, CXCL5, HEY1, PSMC6, ACTB, GLA, CLDN7, PPP1R12A, IL2,
DPP4, CCR2, METAP2, SDC4, COL4A3, GPIHBP1, CDH2, ACTG1, ITGB1, KLKB1, TGFBR1, TRPC4, CLDN1, TIMP3, BCL2L1, CYP20A1, BEND3, RELA, EDN2, SMPD1, ID1, CCM2, ITGB4, PTPN12, THBS2,
SPP1, CCR5, EDA, NID1, CCR7, MRC1, PIGF, SCARF1, ESR2, TJP2, CCND1, CXCL16, PTPRD, CD47, STAT1, ANPEP, PDGFA, NFE2L2, CXCR4, SOX18, AZU1, CAV2, NPY, LGALS3, CDH1,
VEGFD, SERPINB1, PPIG, DNM2, FOXO1, PCDH8, IFNA1, CD79A, ADCY2, S100A9, BMP4, TAL1, LOX, CASP9, STX2, FUT4, MMP7, CR1, SERPIND1, TFRC, CHST4, PTPN3, PTAFR, ETV2, PLXND1,
DCN, BIRC5, RNASEH2A, PTEN, F9, KRIT1, C1QBP, PROK1, AMOT, CDH13, EIF2AK3, CD209, ACE2, DUOX2, CDKN1A, HEY2, BSG, UBR5, CD63, EPHX2, LGALS7, FOS, INSR, ILK, RUNX1,
DUOX1, CLEC1B, S1PR3, LAMB2, XDH, FOXC2, SPARC, ADAM17, CTSG, RTN4R, ANXA1, PTGES, PTN, RAPGEF3, MIF, RETN, EPO, TRPC3, RAC2, BDKRB1, ROCK1, ADGRG6, ATIC, RPS6KB1, STAB2,
CCL19, CLEC4G, HRAS, ABCA1, AQP4, NPS, ADAMTS1, NGF, NR3C2, CYSLTR2, TGFBR2, CXCL13, TYRO3, TAT, CHST2, ROCK2, MMRN1, TGFB3, SEMA3A, KCNN4, CD248, ZHX2, STX1A, CXCL11, BMP2,
LGALS1, PRCP, FCGRT, CEACAM1, COL8A2, NAMPT, CEACAM8, ITGB8, MYLK3, EZR, P4HB, IGFBP7, REL, NR1I2, IGFBP3, CMA1, BCL2, CNMD, FGFR2, RAMP2, ITGB7, IKBKB, MYD88, GJC1, HLA-E,
HRG, ABCG2, CCR1, TAGLN, ITGA6, HLA-C, ANGPT4, NPHS1, PTGDS, CPB2, ACKR1, IL33, RDX, CTSS, JUP, EPAS1, CXCL2, AVP, CREB1, TFPI2, PAK1, CTNNB1, SP1, LTA, IGHV3-30,
CBS, NR3C1, BDKRB2, ERBB2, TACR1, CD9, GPER1, COG2, CCR3, TNFSF15, TNFSF10, PDCD10, IL32, TNFRSF11B, MDK, MAPK7, UNC5B, ENTPD1, ADA, NOTCH3, ROCK1P1, PLA2G4A, MGAM, PDE9A, ACP3,
NPR3, KLK1, BMPER, IDO1, ASS1, CD151, TERT, AGT, GP1BA, ALOX5, VCAN, ADAM10, GOT2, ARHGAP35, GSTA4, ABCG1, ITGB6, MMP13, PRDX5, CARD17P, BGN, HDAC9, CD86, SLC25A16, NOX5,
TRPV1, PTPA, FGL2, KLF4, ALCAM, IRS1, TLR3, PDE4A, BMX, PDGFRA, TXNIP, HRH1, MAP3K5, ROBO1, PRF1, DES, FYN, ACOT7, CALR, TMSB4X, AOC2, TRPC6, IL3, NCAM1, AQP5,
PNP, CTSB, CYP2C9, GSTA1, VIP, THPO, S100A8, ADAM15, GSTA2, IRF1, TEAD4, JAM2, GSTA3, IFNB1, LTF, CA4, SMPD2, ADGRA2, OSM, RARA, NFAT5, SEMA3E, OR10A4, ICAM4, WT1,
MAP2K1, CAV3, PTPRB, MAPK11, NPPB, COL4A2, BCAM, PTK2, FZD4, LYZ, KRT1, AQP3, P2RX1, ECE2, CTSD, NR2F2, PTPRC, IL1RN, ATP5PF, VSX1, IGF1R, BDNF, CDK4, KAT5, PLXDC1,
CDK2, CXCL6, PLXNB1, AMOTL1, SYK, RBMS1, CALD1, FES, STK11, GOT1, SST, CCL20, PTPRJ, CHGA, CD163, PTH, SEMA4D, GBP1, PKN1, EMCN, CD80, MYH11, PTK2B, GAS6, TNFRSF12A,
FERMT3, RET, KITLG, FUT2, BEND5, NUCLEOLIN, GHRL, GPC1, SERPINA4, DLL1, MARVELD2, PI3, TBX1, MMP12, GIPC1, MMP25, LEPR, NTN1, S1PR2, PON1, NANP, LMO2, AR, RHOJ, CCL4,
ZNF580, PODXL, METAP1, MARK3, GRB2, CNR1, FUT6, FPR2, HOXD3, APLN, GCLC, CDKN2A, PRKD1, CYP1A1, RBPJ, ENPEP, MX1, S100A4, AIFM1, HLA-A, PEG10, BECN1, IL18, RARRES2, AHR,
CSK, CTSA, FLNA, CXCL3, TIAM1, SERPINE2, ACKR5, PLVAP, CDKN1B, GPR4, FUT3, SOCS3, NFKBIB, ITGA1, EPHB2, FGF4, IL17A, SERPING1, SMAD3, ENO2, BIRC2, NGFR, MMP8, ABO, B2M,
TPM1, SLC29A1, FLT3, RAPGEF1, MMP10, CLDN3, GJB6, PRKG1, HP, ADO, KCNN3, CD93, HPR, NOSTRIN, TK1, LAMA4, JAK1, CCL17, CA2, LAMP1, SPHK2, ANGPTL1, PPARD, TIMP4, EMILIN1,
GATA4, GSR, COL8A1, ARF3, FURIN, IFNG, EEA1, CYBB, MAP2K3, MTHFR, SMAD5, MAPK1, MBP, RGS5, LRPAP1, MIR17, RAMP3, PTPN1, GIT1, MGAT5, RAMP1, HLA-G, ELN, FGF7, MIR21,
FBN1, CUL5, IL1R1, FOLH1, PTGER4, VASH2, KRT18, NOTCH2NLA, WNT2, VHL, SHH, C3, NOTCH2, RRM1, ATP6AP2, MICA, AXL, NDP, GZMB, ADIPOR1, SEMA3F, MNX1, SERPINB2, HAS1, CXCR6,
GPR55, CFH, CCL7, KL, PLAUR, CD69, CRK, HSPA1A, ITGB1BP1, UCN, PGR, H3-3B, H3-3A, NDUFB9, PTHLH, PPP1R14A, ADRB2, CP, ADRB1, RICTOR, S100A10, ENO1, SERPINA5, HSH2D, IL13,
ERVW-1, CCR4, RAP2B, CAST, RAB1B, H3-7, ENPP2, MKI67, GCG, SAR1A, XIAP, PIK3CG, CLEC14A, HSP90B1, CSN1S1, HDAC7, NTN4, POMC, BMP10, CD38, PLCG1, NOG, ENTPD2, VLDLR, ADORA2A,
ATF3, BCL2L11, BGLAP, CTH, KCNJ8, UCP2, GSN, LY96, ISL1, FABP4, KCNMA1, SLC29A2, GLP1R, CCL4L2, ATF2, ANGPTL2, AAMP, G6PD, ADM2, MB, SMAD7, MFGE8, FOXP2, CABIN1, IRAK1,
CCL4L1, IRF3, CSF1R, P2RX4, IQGAP1, RPIA, IL2RA, SPTA1, TRAF6, TNNT2, FCGR1A, EPHA1, PKD1, SOX17, PNMA2, MGAT4C, LAP3, ATF4, CCL11, ERAP1, EFNB1, ITGA3, HLA-DRB1, VAV2, CRYZ,
DICER1, ORAI1, ERN1, UTS2R, S100A13, BIRC3, MARCKS, HMOX2, HDGF, MIR221, PF4V1, STAT6, FBLN5, TEK, MIR210, RASA1, MEOX2, TLR9, CHRNA4, DSP, CAMKK2, CCN3, GSK3B, ATF6, GCLM,
XBP1, CGN, FRS2, SMAD4, ADK, STC1, SPRY1, CD99L2, SERPINF1, MIR222, MYOCD, GCNT1, P2RY6, CCR6, CD276, NANOG, ADGRL4, COL4A1, CMKLR1, GPANK1, FST, AMOTL2, SHB, IGF2, OGT,
STIM1, SPNS2, ADAM8, RUNX2, MLEC, HOXA9, CD19, BMPR1A, SLC16A7, LGALS9, ARHGEF1, HSF1, ARRB1, NBPF8, NOSIP, RHOB, ARF6, RFC2, PSMA7, NDST1, MARVELD3, EPHA7, VCP, APOC3, PLA2G6,
ADIPOR2, ELP1, RPSA, PFN1, LTBR, VDR, LAMP2, DDIT3, GLRX, CIITA, MAPK9, TES, PCDH12, C1S, ABCC3, SLC16A4, ACHE, BET1, PPIA, HPX, CLIC4, RIGI, ZYX, ERBB4, ANTXR2,
TJP3, MCM8, CYP1B1, LUM, ENTPD5, ADORA2B, MANEA, PTS, C3AR1, SRF, HDAC3, TLN1, S100A12, LTB4R, CPB1, ABCC1, SDHAF2, CBL, GRK2, EVC, AGTR2, VEZF1, AIF1, VAV1, IL15,
NPTXR, CTSL, FGD5, IGFBP1, SLC16A3, FCGR2A, MYEF2, SAG, ELAVL1, RB1, CTLA4, AKAP12, MAPKAPK2, LAMA5, B3GAT1, CPM, SLC7A1, TRPM4, SELENOS, TLR1, GHSR, SAA1, RNASE1, MDM2, SRY,
CHST1, EPC2, PINX1, ADGRB1, IFI16, NBPF10, MGP, HAND2, TRPC5, PIGA, PKD1P6, NFKBIE, CYP2C8, TFAM, GUSB, DAG1, S100B, TXN2, ALK, SMTN, ABCC4, MEF2C, TAF8, TNFSF4, GDF15,
P2RX7, RIPK4, MAP2, FUT5, GGT1, SERPINA12, L1CAM, ZC3H12A, ANXA7, CTSC, KRAS, HRH2, GP6, SERPINA1, PDGFD, CYP2B6, CD33, EOLA2, KRT15, ID3, FOXP3, MIR146A, DHFR, AAAS, PLA2G2A,
NQO1, ARHGEF15, CRIM1, GCHFR, NAAA, COL1A2, RBFOX3, GLI1, MAMDC4, PIK3R2, CD83, CFHR1, LARS1, GP9, TXNDC17, HMGA2, CCN5, PROK2, EGLN3, ANK1, CNOT2, DNASE1, RCAN1, HNF4A, CASR,
MMD, IRF6, EIF4EBP1, MPST, SLCO2A1, FBLL1, WARS1, CA9, TNFRSF25, MMRN2, CLDN4, OSGEP, ITLN1, RASIP1, EML1, CSF1, NUS1, TNFAIP3, GATA6, PRDX1, ARG1, YME1L1, MESP1, HTR3A, PLPP3,
SRGN, SLC43A2, DDOST, CCL8, POR, NECTIN1, TXNRD1, GAB1, TGFBI, ST3GAL4, CNN1, CAMP, NSF, CLCA2, ASL, GZMM, NLRP12, CCBE1, PLEK, SOX2, MMP19, ABCC8, DMD, CAVIN1, MAP4,
COMP, MIR223, SCG2, CIB1, GLG1, TGM2, MUC1, KCNJ2, H2AX, PLGLB1, VIL1, CCNB1, HDAC5, WASL, ST3GAL3, EPHA4, RLN2, CASP2, FGF5, TUBA1A, AFDN, ARHGEF2, LRP2, NFATC1, MGAT3,
DUSP1, LCN2, BMP7, CD24, THSD7A, FAAH, SLC4A11, MYH9, NRG1, SYP, APP, NKX2-5, MLX, SFRP1, LBP, EGLN2, PLA2G10, MAPT, KRT8, CREG1, CHAT, HAS2, TNNI3, SEMA3C, CD300LG,
AKT2, VWDE, FBL, PRL, NFATC3, IGFBP2, RECK, NKX2-3, NINJ1, RRAS, GAN, TSR2, EPB41, CETP, CRYAB, ICMT, DLK1, LMNA, APCS, GLUL, CRH, FUT1, IGFBP5, CXCR5, MYOF,
EPHB3, SIRT2, SNX17, IL19, M6PR, RMDN3, CD109, MFAP5, CFTR, SLC6A7, CCL27, DIABLO, S1PR5, PLA2G7, RAP1A, SSTR3, GCNT2, CORO1A, ARAP3, FPR1, JAG2, UST, HOXD9, RAP1B, EPX,
FGFBP1, HABP2, OXTR, NF1, GLO1, BPI, DPT, CFP, FLNB, HSPA12B, PTCH1, SYNPO, PVR, KEAP1, PTGFR, HDC, CD200, PDXK, KRT19, LPAR2, ATL3, ATM, GPR176, MIB1, TBX18,
CXADR, GCNT4, HADHB, ITGA9, CFB, ETS2, CYP11B2, ADORA1, KLF10, HIF3A, HDAC1, SERPINH1, RAB37, CFLAR, GNAQ, ENOX1, MYL12A, FSCN3, EPHA3, BHLHE22, NRAS, CTSV, PTX3, TRPM7, RNASE3,
DPP9, PARD6A, BCHE, ADRB3, NPHS2, ERBB3, SPN, LIMK1, SIRPA, HOXB2, BCAR1, NLRP3, ADRA1D, LTC4S, SCUBE1, DUSP5, ENTPD8, CCL22, AKR1C3, MAP2K4, LGALS2, GPR17, FSCN2, IL5, ADAM12,
PDE2A, RDH11, EFNA3, ZMPSTE24, CCN6, DUSP4, ISG20, APOA2, KLF6, CD81, RTN4, SLC7A2, NME2, HHEX, FOXF1, NHERF1, CCL23, FADD, LGALS8, NOX3, SLC38A1, TIRAP, CTRL, TP63, HS3ST1,
GRP, CAPN2, NDRG1, CPA6, CD22, NEUROD1, SMAD6, ABCC5, ITGB5, TNFSF14, FKBP1A, SPR, WNT1, DAB2IP, FOXC1, PTPRO, GOLPH3, GYPA, CFHR3, FOXO4, FSCN1, PLEC, C1QTNF5, RASGRP2, CD7,
KRT14, TRAF2, PKN3, RXFP1, ATP2A3, MTO1, HBB, AOAH, CCL1, IL6R, RIPK1, CCR8, CCDC88A, RALA, PNMA1, MOG, LPO, EFNA2, CCN4, STXBP5, ARHGEF26, CD5, RAB27A, CYSLTR1, CEACAM3,
PHF12, TXNL1, TCF4, AFP, PLD2, PYM1, ADAMTS9, IFITM2, TSPAN12, AQP8, CLCA1, CD177, CRHR1, S100A1, NELFCD, EFEMP1, LCK, TRADD, IGFBP6, TOP1, ADCY6, ARPP21, LYN, SH2D2A, DKK1,
TMEM74, EHD3, MECOM, TCN2, MIR27B, CSF3, MPIG6B, GADD45A, ALDH1A2, C1R, CLEC1A, ZNF83, ENTPD3, CRHR2, DNMT1, HEYL, CHST3, ADGRE5, CASP6, FCGR2B, PREP, PAK4, TNS1, RGCC, LTA4H,
KLRC3, FGFR3, CD2AP, NOD1, HSD17B1P1, SFTPC, COMT, NHERF2, TG, NR4A1, CPN1, SH2B3, IL33R, ISM1, PML, H4C3, H4C2, H4C1, H4C6, H4C5, H4C4, H4C12, H4C11, H4C9, H4C8,
CTF1, H4C15, EFNA4, H4C14, MPV17, IL17RC, H4C13, IL17F, H4C16, FOXO3, TNFSF11, TRAF3, JUNB, CHST6, HAND1, AVPR2, BCAN, FSHR, MALL, ATG7, GYPC, ANXA8, HOXD10, PRKN, WNT7B,
SLC4A1, TACR2, PLXNA1, PLCL1, RASGEF1C, HTR1B, ITGAX, PIGC, KRT7, GREM2, AGGF1, CLU, GPR79P, THBS4, HOXA5, RHOA, MAP1LC3B, RBP1, EGFL6, MPL, PNPLA2, CDK6, FUT9, OPRM1, ZEB1,
GDNF, GNA11, HES4, BCKDHA, ITSN1, F13A1, LAMA3, FGF10, FILIP1L, TRAF1, WNT5A, EPHB1, CDSN, MELTF, BMI1, KCNJ12, ANXA4, KLRK1, SLC4A4, ACTA2, IHH, RAB4A, PRKDC, PDZK1, ID2,
RPS6, SRRM1, HNRNPC, LCAT, RNH1, FERMT2, JAK3, PGK1, ATG5, RELB, TSKU, IL7, PRDX2, FCGR3A, CISH, SERPINA10, ANXA2R, DPP8, TSR1, EDF1, CD74, FMOD, GMPS, NFKB1, MIR217,
KERA, TYK2, LOXL2, B3GALNT1, ATP2A2, HSD3B1, SLC16A1, PROKR1, SNN, WNT3A, TLR5, CYP27A1, FOXM1, PTGES2, ANGPTL7, SEMA6A, NTS, BNIP3, SEMA3G, KLK12, HTR1A, PTGDR, HSPA5, VIM, NOXA1,
HCAR2, GNA15, RNASE2, GUCY1B1, SRPX2, ARNT, LPAR4, NECTIN2, FGD1, CIMIP1, PDIA3, TH, TRPC7, SOX9, MBL2, CD82, A4GALT, TARS1, MST1, IFIT5, SLC11A2, AHCY, CREBBP, ST3GAL1, CST3,
MLANA, LRP5, CNGA2, IGF2R, SSTR4, CDH11, HGS, SRI, LTBP1, IL11, UCP1, CTSK, IFITM1, NR1H4, SLC3A2, ATP11A, BTNL2, CLIC3, CLCA4, ADAM19, ACO2, ADCYAP1, NRF1, IAPP, TLR7,
CAMK2G, ANKRD1, IGHV3-21, FBLN2, WTAP, NFKB2, LDHA, MYOC, FGF13, CCL15, SMOC2, SEMA3D, ANXA6, EXT1, CHID1, CYP4Z1, MIR19A, COL4A5, LDB3, YY1, SPRED1, MMUT, EIF4E, RPTOR, SMPD3,
SLC4A7, TMIGD2, GJB2, NOXO1, PRKCA, STK35, CSHL1, JUND, ACTN4, AQP2, PRDX6, ZNF85, TICAM2, HPGD, MGST2, RACK1, LCLAT1, CCL26, PIM3, ODC1, RBP3, PRNP, UTRN, NEO1, PTGES3,
LMAN1, SERPINB8, ZFAT, NAB2, RPL29, SLC8A1, BMP6, FGF23, TSPAN4, HOXA1, SPG7, SMARCA2, ALOX12, COPS5, SAA2, RAG1, SREBF2, CFL1, KLK3, P2RX2, TTR, CD226, C5, SRXN1, AFTPH,
MASP2, MRO, LSR, PHYH, FLRT2, SIRT6, NOTO, KCNA5, TPH1, MRPS7, IL18R1, TSC2, SLC2A2, MYH6, TWIST1, ARHGEF7, SETD5, GREM1, KRT12, BAMBI, SEMA4A, GPR135, UGCG, PAX3, CCR10,
CFD, ADCY10, ACTN1, IGBP1, NME4, NME3, HPGDS, SLC7A6, DKK3, ODR4, GNRH1, ZDHHC21, APOC2, KCNJ11, CACNA1G, MMP16, PLN, CDK1, ABCA6, IMP3, ABCA10, TMEM207, ENKUR, TVP23B, B3GALT4,
CLDN12, ABCA8, ARL5B, TOX2, F2RL2, NSL1, RTKN, SECTM1, SLC15A3, SLC35F2, HOXD8, IGHV3-11, TMED4, NTPCR, TNFRSF6B, KRT83, CSDE1, SLC15A4, ABCA5, DYRK3, COPS6, SNRNP70, TSC22D1, ABCA2, PLB1,
RCN1, MFAP2, ARB2A, SKIC2, SEPTIN2, SAMD4A, PPFIBP1, FGF16, PKIA, CORO1B, TCIM, FKBPL, HSPBP1, PIN4, ARPC2, GPS2, APOBEC3A, HBP1, PPP2R3C, ZMYND8, SOCS1, HOXD1, UBE2D3, KNDC1, MAP3K10,
LIPN, FKBP2, MYL11, PPP1R16B, SEPTIN5, CLN5, NR1I3, RXFP4, PRR16, FICD, GGTA1P, BEND2, PINK1, GH1, CLPB, DUSP16, PPP1R16A, PPIL1, APOBEC3B, RIN2, MAGI1, CPD, POU2F1, SLC22A4, RAB34,
MYL12B, ATP5MF, ADGRL1, SLC27A1, TSPAN17, ALDH8A1, C1QB, PHF5A, USE1, SLC7A5, HOXA10, DGKE, COX17, CAMK1G, HOXD4, PLEKHH2, MUC4, FERMT1, FIS1, ACTG2, TMEM70, MOAP1, TOMM40, TNFAIP8, RYK,
CYYR1, ATP5MG, ETHE1, HJURP, FGF17, CNR2, CARD16, TPM4, PHACTR1, HHIPL2, TOX, SH2D4A, ITM2A, UBE2G1, PTP4A2, DNAJA4, SLC39A14, ABCA3, PITPNB, DSTN, PDZD4, DCTN2, IDE, SLC38A5, TERF2IP,
SMAD9, PITPNA, TXNRD3, WSB1, TSPAN15, RNASE4, TSPAN14, GRK1, ATG13, E2F8, DLX4, SHC2, BEAN1, AFM, PPIL4, BBX, PSMC3, PLEKHM3, ENDOG, RHOBTB1, PLA2G5, STXBP3, CLIC5, SLC38A2, GOPC,
GIT2, SLC12A1, NDUFC2, UBE2I, SPTAN1, SENP8, COXFA4L3, CENPA, SNX24, TMED10, OGG1, IFT27, MARCO, CHORDC1, RBPJL, IL18BP, PFDN4, STX4, PDE3B, ITGBL1, XG, SNAI1, ABCC6, ATG9A, FGF21,
HNRNPH1, MAP1LC3B2, SRSF4, CNDP2, IFI6, NUDT6, DOHH, HTR7, DYNC1I2, DAPK3, GEN1, PLTP, CHRM3, AKT1S1, CCS, SUSD6, MAN1C1, HBG2, PRMT2, SUMO4, USP1, CDC42EP1, NCKAP5, ERAP2, ZC3H12C,
PON2, HHIPL1, IARS1, C1QC, FECH, TMEM100, LILRA6, UBE2D2, OAZ1, TXNDC9, ZKSCAN1, MIR10B, ADGRG3, WEE1, DNAJA1, TGIF1, TSC22D3, RSU1, SLC37A4, UBXN11, PTPRM, BAG4, PPP2R2C, CARD14, MCL1,
SLC6A6, RCN2, RPA1, MAPK13, CCDC34, TSPAN33, PCNP, ZNF444, MARCKSL1, SYNE3, CHAC1, RNF34, KCNJ14, NACA, HUNK, RHOT1, RAD9B, ZNF23, DLD, EPHA5, PCF11, NKIRAS1, STX1B, SLC29A4, MARCHF6,
ABL2, GSTM1, CYP2U1, KIAA0753, PRPF19, RPS6KA5, DNPEP, MSMO1, STRADA, MIR214, OLFML3, KIFBP, HNRNPAB, DDX5, FABP5, ACKR3, PRSS23, GPR45, AP1B1, MAPK10, RAB35, TRIB3, ACTR2, DDA1, GRK3,
RENBP, ATG3, GNGT2, ELL, PLCE1, DPY19L1, SIK1, VDAC2, MSR1, THOP1, KALRN, INPP5J, USF2, EIF2AK2, RND3, MPZL1, HBS1L, PDE4D, BACE2, LPCAT3, PGAP3, TUBB2B, ARRB2, UCN2, TSPAN16,
RAPGEF5, RPS2, PTPRU, PRKCD, BANF1, KCNK2, FAU, HHIP, ARHGEF5, BTRC, CROCC, SUCLG2, BRMS1, LRP8, IFNGR1, HMBOX1, BRMS1L, DKK2, BAD, NCF4, C2, LOXL4, XCL1, DCC, PLP2,
ADAMTS12, SEMA6C, PLD1, SULF2, SLC43A3, HYAL1, PRKCH, MAP2K5, PALD1, LAMTOR2, BTNL9, USP11, SORL1, SGPL1, PRRX1, CKAP4, ELMO1, ARID2, ERV3-1, PLA2R1, EIF3E, BLVRA, PTF1A, SORT1, XAF1,
C1QTNF6, SRPX, E2F7, MMACHC, RHOC, THBS3, PON3, CDC25B, ASPM, USP18, DUSP6, HSPA14, PPP6R2, ERF, ARL6IP5, SLC26A1, DHH, DHCR7, GBP5, ANGPTL3, CEP70, OR10T2, NLN, SGSM3, LYL1,
HTR2A, DDN, LOXL1, GNA14, CLDN16, SCAI, CIC, ASGR1, CYP1A2, ITPKC, BCL2A1, STRN, FANCL, SERPINA3, SSRP1, MEIS2, RARB, NASP, HNRNPD, HNRNPU, LCP2, KIRREL1, SLC26A2, DHCR24, STAP2,
ITPR3, LAMA1, ST3GAL6, DCD, RETNLB, NARS1, PPP1R15A, FKBP3, NLRP4, AVIL, RORA, HLX, ESYT3, SLC25A20, DEPP1, ATP5F1D, SEC31A, SULF1, LMO3, CNOT7, OSBP, ATP2C2, KLF11, DDX46, NAPA,
FHOD1, DEPDC1, MAN1A2, CDCA8, LAMB1, EMP2, PPM1B, KCNA10, BTN2A1, IGFBP4, ULBP3, KCNG2, WNT3, AGO2, PDCD1LG2, CSAD, C19orf48P, MTM1, MMP26, MAP3K11, ARSB, GOLGA5, SLC39A8, NECTIN3, EHD4,
FARSB, FBLN7, RPS18P12, SULT1A3, ALDH2, TMEM45A, GJC2, SASH1, RPS18, POLR3B, B3GNT3, CLCF1, COLEC12, CRAT, LXN, IGLV2-8, PRKCB, ZNF71, SEPTIN11, PES1, CDC23, NRXN2, KCTD13, THRAP3, SLC26A11,
HOXC9, MAP1LC3A, FHL2, PDCD1, YIPF2, TLX1, FARS2, GLE1, RAB30, CHST5, RNF19B, NR0B2, RAB12, TFEC, NELFE, AJUBA, PPP6C, H1-1, ABCD2, TMBIM4, ZFP36, VTI1B, SLC13A4, TRAF3IP2, SUCNR1,
EPN1, SRRM2, CHRDL2, GDI1, EGLN1, ADAMTS8, ATP5MC3, CRTAM, RAB40AL, CCRL2, PALM, RHOBTB2, BRAP, SLC26A8, SEC63, CD3D, PIGT, PCTP, MIR148B, AP1G1, PPP1R13B, NLRP1, SLC35A1, PRMT3, HADH,
SMO, HTR2B, MT1B, NUP88, CLDN9, RAB18, LIG3, INTU, MAP6, SLC36A2, ENHO, KCNG1, ZNF224, STX3, TPSG1, STAT5A, PKP4, EPHA6, MAN2B1, FDCSP, ANGPTL6, EPHA8, NUF2, CXCL17, RPL4,
MAP2K6, PRAC1, PCSK1, PARD3, VPS4B, LILRA2, UBR1, LTB, MTF1, PSEN2, MT1H, FDPS, SULT1A4, USH1G, LEF1, SULT1A2, SRSF5, SLC13A2, TICAM1, SLC5A1, SEMA4C, CDCP1, PAPSS2, RELN, AATF,
CNOT1, CDK20, SLC26A3, ORAI3, PPP1R13L, NLRC4, IL3RA, SLC26A7, GGA1, SLC7A11, SGO1, RNASET2, MON2, AIM2, NRCAM, PFKP, HES7, FLT3LG, SMARCE1, TNFAIP2, SCNN1A, CCL24, GSX1, ARG2, EPHB6,
TNFRSF18, C1GALT1C1, RND1, RPL7A, NMBR, ECHS1, IKBKE, SDC3, DNPH1, MIR100, PLCG2, POPDC1, MICAL2, TRPS1, GRK5, EED, GNAI2, SEMA7A, CELSR1, SIRT4, AP1AR, GHRHR, IGLV3-10, CES3, RALB,
RHOD, TACC3, GET1, KCND2, CDKN3, PIGS, NT5C2, DAPP1, NAALAD2, BDP1, ACOT13, EPYC, CASP5, C4B, FAT4, SUB1, SIAH2, ACVR2A, SLC22A9, FKBP7, FKBP9, FHL1, P2RY10, MIER1, RARS1,
CCNC, DFFB, DGCR8, RCHY1, SLC22A11, GPBAR1, STX6, FKBP6, SLC13A3, WRN, RAB1A, SPOCK1, ELF4, CRYM, ADGRF5, LY9, NONO, UBA1, BCL6, CYB5R3, PDE6D, ST18, ERRFI1, ICOS, CD274,
ITGAE, MIRLET7B, SIRT3, RHOQ, PSMD4, LSS, IKBKG, CLDN6, CEACAM5, CLPS, RAET1E, CDT1, NRN1, BHMT, PSG5, C1QTNF12, LYST, KLHL27, IFIT1, ADCY9, AGAP3, RAB2A, EZH1, ESRRA, TPGS2,
PDE4B, CETN2, IFNAR2, HOXB5, PDE7A, HDAC6, LRG1, CD164, ACBD6, STMN1, MT1G, RFK, PIM1, LAT, SWAP70, PNN, ZSCAN1, LIPA, HES3, SUCLG1, IL1R2, HSPA1B, LPCAT2, ATP2B1, SHROOM4,
FOXP4, FGB, MT1E, IMPDH1, ZNF699, COX8A, KIN, EEF2, ETV5, EEF1A1P6, NME1-NME2, ULBP1, TRIAP1, SUPT20H, HSPB1, KLRD1, LTBP3, HMBS, CTAG2, CSN2, YBX3, S1PR4, KRT75, HMMR, PPID,
HSPB6, IGLV7-43, MAP3K7, STAT5B, LYPLA1, GPR148, CCNE2, SEPHS1, DYNC2I2, GPT, NEFM, SP3, DNM1L, LTBP2, SRSF2, STK25, PPP1CA, UNC45A, IGHV3-66, ATL1, HES5, HDAC8, FKBP10, DROSHA, CHD4,
SLC35A2, DNAJC1, HLA-DPB1, TGS1, AADACL3, CYS1, SCUBE2, FLNC, PPP2CB, NTRK3, RAB8A, HES6, SLFN5, ENO3, FEV, RGS1, DIPK1C, HEG1, DIPK1A, CA12, SLC25A4, SERP1, SPARCL1, LIMK2, DIPK1B,
ELOVL6, IL31, KRT3, TNFRSF10A, MIR31, SGPP2, EPS15, ALDH1A3, SPINT1, LIMS1, STX11, CASP7, CDK5RAP3, SLC23A1, TCN1, COPG1, SLC1A1, PYCR1, ATP7A, VDAC1, RBM23, JMJD6, GRN, CYFIP2, PPP1CB,
AKAP11, ECM1, CLEC11A, RRAS2, PRKD2, NEDD4L, TERF1, FAP, APOL4, GMNN, POFUT2, DBN1, IL4R, ISG15, TRAF4, ATP2C1, IRF7, IFNL3, NNAT, HS3ST3B1, IL4I1, PTGDR2, GMFG, INHA, SIAH1,
NRXN1, POU2F3, MZF1, E2F1, RBL2, E2F2, NPTN, NUCKS1, KLK15, PDPK1, DDIT4, CDC25C, NOVA2, AASS, NOL9, PCSK6, IKBIP, NR4A3, IL17RA, CGNL1, CLCN3, METRN, HEXA, SLC6A4, PA2G4,
HAT1, HLA-DOB, CD160, C6, HHAT, EGFL8, CDX1, TNFRSF8, PLXDC2, TACC2, TMOD3, CDK5, CFC1
